Organism: Mus musculus
Source: Mouse Genome Informatics, Mammalian Phenotype annotations of single-gene genotypes

Genes whose perturbation gives this phenotype (23):
- Prl3c1 (prolactin family 3, subfamily c, member 1): Prl3c1<tm1(KOMP)Vlcg>/Prl3c1<tm1(KOMP)Vlcg> PMID:28576872
- Ces1c (carboxylesterase 1C): Ces1c<em1(IMPC)Ccpcz>/Ces1c<em1(IMPC)Ccpcz>
- Tusc2 (tumor suppressor 2, mitochondrial calcium regulator): Tusc2<tm1Avi>/Tusc2<tm1Avi> PMID:28351997
- Herc6 (hect domain and RLD 6): Herc6<tm1Kshim>/Herc6<tm1Kshim> PMID:25406959
- Cactin (cactin, spliceosome C complex subunit): Cactin<em1(IMPC)Ccpcz>/Cactin<+>
- Nfe2l2 (nuclear factor, erythroid derived 2, like 2): Nfe2l2<em1(IMPC)Ccpcz>/Nfe2l2<em1(IMPC)Ccpcz>
- Lhcgr (luteinizing hormone/choriogonadotropin receptor): Lhcgr<tm1.1Pnara>/Lhcgr<+> PMID:23861372
- Ids (iduronate 2-sulfatase): Ids<tm1Muen>/Y PMID:17876721
- Ebf2 (early B cell factor 2): Ebf2<em1(IMPC)Mbp>/Ebf2<+>
- Cluh (clustered mitochondria homolog): Cluh<em1(IMPC)Ccpcz>/Cluh<+>
- Sorl1 (sortilin-related receptor, LDLR class A repeats-containing): Sorl1<tm1b(EUCOMM)Wtsi>/Sorl1<tm1b(EUCOMM)Wtsi>
- Anxa13 (annexin A13): Anxa13<em1(IMPC)Kmpc>/Anxa13<em1(IMPC)Kmpc>
- Gal (galanin and GMAP prepropeptide): Gal<tm1Wyn>/Gal<tm1Wyn> PMID:12845222
- Vamp4 (vesicle-associated membrane protein 4): Vamp4<em1(IMPC)Ccpcz>/Vamp4<em1(IMPC)Ccpcz>
- Uqcrh (ubiquinol-cytochrome c reductase hinge protein): Uqcrh<tm1b(EUCOMM)Wtsi>/Uqcrh<+>
- Atxn2 (ataxin 2): Atxn2<tm1Plt>/Atxn2<tm1Plt> PMID:16293225
- Trex1 (three prime repair exonuclease 1): Trex1<em1(IMPC)Ccpcz>/Trex1<+>
- Myoz1 (myozenin 1): Myoz1<tm1b(EUCOMM)Hmgu>/Myoz1<tm1b(EUCOMM)Hmgu>
- Nwd2 (NACHT and WD repeat domain containing 2): Nwd2<em1(IMPC)Ccpcz>/Nwd2<em1(IMPC)Ccpcz>
- Zfp746 (zinc finger protein 746): Zfp746<tm1b(EUCOMM)Hmgu>/Zfp746<tm1b(EUCOMM)Hmgu>
- Stag1 (STAG1 cohesin complex component): Stag1<em1(IMPC)Mbp>/Stag1<+>
- Prss55 (serine protease 55): Prss55<em1(IMPC)Ccpcz>/Prss55<em1(IMPC)Ccpcz>
- Fam53a (family with sequence similarity 53, member A): Fam53a<em1(IMPC)Ccpcz>/Fam53a<em1(IMPC)Ccpcz>

Further genes annotated to more specific terms (7):
Cxcr2, Csnk1g2, Chst8, Prlr, Aff4, Sult1e1, Cyp19a1

Phenotype: enlarged seminal vesicle
increased size of one of the two folded, sac shaped, glands that is a diverticulum of the ductus deferens
Identifier: MP:0002997
Synonyms: enlarged seminal gland; increased seminal vesicle size
Parent terms: is a abnormal seminal vesicle size
Child terms with annotated genes: increased seminal vesicle weight (9)
